# N-acetyllactosaminide beta-1,6-N-acetylglucosaminyltransferase activity

Organism: Macaca mulatta
Source: Gene Ontology annotations
Aspect: molecular function
Evidence codes: IEA electronic annotation

Catalysis of the reaction: a beta-D-galactosyl-1,4-N-acetyl-beta-D-glucosaminyl derivative + UDP-N-acetyl-alpha-D-glucosamine = an N-acetyl-beta-D-glucosaminyl-1,6-beta-D-galactosyl-1,4-N-acetyl-beta-D-glucosaminyl derivative + UDP + H+.

Genes annotated directly (2):
- GCNT2 (glucosaminyl (N-acetyl) transferase 2): enables, IEA
- GCNT3 (glucosaminyl (N-acetyl) transferase 3, mucin type): enables, IEA

Identifier: GO:0008109
Parent terms: is a acetylglucosaminyltransferase activity
